template for synthesis of G-rich strand of telomere DNA activity
Saccharomyces cerevisiae S288C, Gene Ontology annotations

Provision of the template used by reverse transcriptase to synthesize the G-rich strand of telomeric DNA.

Identifier: GO:0000332
Synonyms: telomerase RNA; telomerase, template
Parent terms: is a DNA template activity; part of telomerase activity
Aspect: molecular function
Evidence codes: NAS non-traceable author statement; TAS traceable author statement

Genes annotated directly (1):
- TLC1 (ncRNA): enables, TAS PMID:11884619

Complexes and other annotated entities (1):
- Telomerase holoenzyme complex: enables, NAS PMID:10506558
